Organism: Homo sapiens
Source: miEAA, NPInter mature

microRNAs (59):
hsa-miR-100-3p, hsa-miR-101-3p, hsa-miR-10a-3p, hsa-miR-10b-3p, hsa-miR-1178-3p, hsa-miR-1206, hsa-miR-1245a, hsa-miR-125a-3p, hsa-miR-125b-1-3p, hsa-miR-126-3p, hsa-miR-129-2-3p, hsa-miR-1297, hsa-miR-1299, hsa-miR-140-3p, hsa-miR-144-3p, hsa-miR-146a-3p, hsa-miR-146b-3p, hsa-miR-148a-3p, hsa-miR-148b-3p, hsa-miR-152-3p, hsa-miR-188-3p, hsa-miR-1910-5p, hsa-miR-2054, hsa-miR-21-3p, hsa-miR-26a-2-3p,
hsa-miR-26b-3p, hsa-miR-302b-3p, hsa-miR-302c-3p, hsa-miR-302d-3p, hsa-miR-3065-3p, hsa-miR-3160-3p, hsa-miR-330-3p, hsa-miR-371a-3p, hsa-miR-373-3p, hsa-miR-374a-3p, hsa-miR-375-3p, hsa-miR-378a-3p, hsa-miR-378b, hsa-miR-378c, hsa-miR-422a, hsa-miR-4269, hsa-miR-4307, hsa-miR-4319, hsa-miR-4324, hsa-miR-495-3p, hsa-miR-498-5p, hsa-miR-513a-3p, hsa-miR-516b-3p, hsa-miR-520d-3p, hsa-miR-524-3p,
hsa-miR-548l, hsa-miR-556-3p, hsa-miR-590-3p, hsa-miR-616-3p, hsa-miR-660-5p, hsa-miR-7-1-3p, hsa-miR-7-2-3p, hsa-miR-767-3p, hsa-miR-9-3p

microRNA set: NT5DC1
